Set: PMC10990278__F1
Species: Homo sapiens
Database: Harmonizome dataset PFOCR Pathway Figure Associations 2024
Description: The Wnt signaling pathway (Pathway Figure Optical Character Recognition, )
Study: PMC10990278
Link: https://pfocr.wikipathways.org/figures/PMC10990278__F1.html
Set type: pathway
Association: protein-pathway associations extracted from figures in published literature
Measurement: association by literature curation

Genes (8):
APC, AXIN1, CTNNB1, LRP5, LRP6, PORCN, RNF43, ZNRF3
